# urate oxidase activity

Organism: Rattus norvegicus
Source: Gene Ontology annotations
Aspect: molecular function
Evidence codes: IBA biological aspect of ancestor; IDA direct assay; IEA electronic annotation; TAS traceable author statement

Catalysis of the reaction: urate + O2 + H2O = 5-hydroxyisourate + H2O2.

Genes annotated directly (1):
- Uox (urate oxidase): enables, IDA PMID:1520291; TAS PMID:3182808; IEA; IBA

Identifier: GO:0004846
Parent terms: is a oxidoreductase activity, acting on other nitrogenous compounds as donors, oxygen as acceptor
